# neuroendocrine cell differentiation

Organism: Homo sapiens
Source: Gene Ontology annotations
Aspect: biological process
Evidence codes: IDA direct assay; IMP mutant phenotype

The process in which a relatively unspecialized cell acquires specialized structural and/or functional features of a neuroendocrine cell. A neuroendocrine cell is a cell that receives input form a neuron which controls the secretion of an endocrine substance.

Genes annotated directly (2):
- BCCIP (BRCA2 and CDKN1A interacting protein): involved in, IDA PMID:18440304
- WNT11 (Wnt family member 11): involved in, IMP PMID:20219091

Further genes annotated to more specific terms (5):
- INSM1 (INSM transcriptional repressor 1)
- BMP2 (bone morphogenetic protein 2)
- PAX4 (paired box 4)
- ARX (aristaless related homeobox)
- RFX6 (regulatory factor X6)

Identifier: GO:0061101
Parent terms: is a neuron differentiation; is a neuroepithelial cell differentiation
Child terms with annotated genes: thyroid-stimulating hormone-secreting cell differentiation (1); adrenal chromaffin cell differentiation (1); intestinal enterochromaffin enteroendocrine cell differentiation (1); intestinal type G enteroendocrine cell differentiation (1); intestinal type D enteroendocrine cell differentiation (2)
